Organism: Mus musculus
Source: Gene Ontology annotations
Aspect: cellular component
Evidence codes: EXP inferred from experiment; IDA direct assay; IMP mutant phenotype; ISO sequence orthology

Genes annotated directly (7):
- Camk2d (calcium/calmodulin-dependent protein kinase II, delta): is active in, IDA PMID:29046633
- Otof (otoferlin): is active in, EXP PMID:17055430; IDA PMID:17055430; IMP PMID:17055430; IDA PMID:25609709
- Cdh23 (cadherin related 23 (otocadherin)): is active in, IDA PMID:19756182
- Bsn (bassoon): is active in, IDA PMID:21092861; IMP PMID:21092861
- Grik3 (glutamate receptor, ionotropic, kainate 3): is active in, ISO
- Myo6 (myosin VI): is active in, IDA PMID:19744958
- Cacna1d (calcium channel, voltage-dependent, L type, alpha 1D subunit): is active in, IDA PMID:10929716; IMP PMID:10929716; IDA PMID:16354915

GO term: cochlear hair cell ribbon synapse
A ribbon synpase of an auditory hair cell of the cochlear. These ribbon synapses contain spherical synaptic ribbons and lack and arciform density.
Identifier: GO:0098683
Parent terms: is a ribbon synapse
